Transcription factor: ONECUT1 (one cut homeobox 1) (part 2 of 2)
Species: Homo sapiens
Database: UniBind robust binding sites
Method: ChIP-seq peaks with a well-placed motif match, within 1000 bases of a transcription start site; from most of the collection's experiments

Genes with a site, most supported first, continued:
EIF3J, EIF3J-DT, ENSG00000235390, AFG2B, BLOC1S6, ENSG00000260170, ENSG00000259572, SLC12A1, MYEF2, CTXN2, ENSG00000259235, AC073964.1, TIPE3, LYSMD2, AC023906.3, MYO5A, ENSG00000259301, RSL24D1, RAB27A, CCPG1, PIERCE2, RN7SL568P, AC025271.3, ENSG00000261265, AQP9,
ENSG00000282100, SLTM, ICE2, RORA-AS1, AC107241.1, RPS27L, ENSG00000259459, DAPK2, PDCD7, RNU5B-1, SNORD16, SNORD18A, MIR4312, STRA6, NRG4, PSMA4, ENSG00000279235, ZFAND6, ARNT2-AS3, RNU6-380P, C15orf40, ENSG00000260608, ENSG00000288850, SLC28A1, ENSG00000259375,
AC021739.2, DET1, ENSG00000173867, ABHD2, AC013565.3, AP3S2, ST8SIA2, ENSG00000259064, AC091544.7, LOC105370997, AC024337.2, RN7SKP254, TTC23, LRRC28, LINS1, ASB7, TM2D3, ENSG00000289028, AL133297.1, LOC105371046, IGFALS, NPW, MLST8, ENSG00000289222, ZNF263,
ENSG00000279031, LINC01569, RNU6-457P, RBFOX1, METTL22, AC007220.2, TXNDC11, ENSG00000262097, SYT17, CCP110, GPRC5B, GP2, ENSG00000263237, AC008731.1, IL4R, AC106739.1, ENSG00000289080, AC009133.4, SEPHS2, VKORC1, ENSG00000280160, ENSG00000278885, FRG2KP, AC074050.2, CLUHP3,
VPS35, ORC6, LINC02192, LONP2, RPL34P29, CYLD, CYLD-AS1, MIR3181, AC009166.3, SALL1, LOC105371256, LOC107984901, AC026462.4, CHD9NB, ENSG00000280454, IRX3, AC018553.2, AC007343.1, AC109462.3, ENSG00000261439, AC092140.1, MT1A, NLRC5, CIAPIN1, COQ9,
CFAP20, ENSG00000260927, ENSG00000261278, AC018557.2, LRRC36, THAP11, ENSG00000263126, AC020978.7, TANGO6, RNU7-42P, AC009137.1, VPS4A, TMED6, ENSG00000259900, FCSK, AC010547.2, AC009097.3, ZNF821, AC009127.1, PKD1L3, AC009075.1, LINC01572, ENSG00000261227, AC009054.2, LOC124900382,
CFDP1, AC009163.7, LINC01229, CMC2, CENPN, ENSG00000286221, ATMIN, ENSG00000260213, BCO1, ENSG00000279021, ENSG00000197943, LOC100419639, HSBP1, CDH13-AS2, ENSG00000288849, COX4I1, EMC8, ZCCHC14-DT, APRT, LOC101927793, ENSG00000197912, SPATA2L, VPS53, DBIL5P, ENSG00000262445,
DPH1, AC090617.2, AC090617.1, MNT, RAP1GAP2, ASPA, SPATA22, ENSG00000263219, ENSG00000229782, SMTNL2, PELP1, PELP1-DT, RPS12P29, ARRB2, C17orf107, NUP88, RPAIN, C1QBP, MED31, C17orf100, CHRNB1, TNFSF13, AC016876.3, SNORA48, DNAH2,
ENSG00000288748, ENSG00000288929, ENSG00000266824, RANGRF, KRABD2, AC087501.4, GAS7, MIR744, TEKT3, TTC19, ZSWIM7, COPS3, PEMT, ENSG00000280198, EPN2, SLC47A1, ALDH3A2, ALDH3A1, SPECC1, SYPL1P2, ENSG00000266416, FLOT2, AC024267.6, AC024619.1, AC023389.1,
BLMH, NF1, RHBDL3, ENSG00000287506, AC079336.1, AC079336.4, ENSG00000279781, ENSG00000265614, ENSG00000264174, LASP1NB, RPL19, CDK12, ORMDL3, PSMD3, THRA, KRT222, ENSG00000264058, NT5C3B, AC099811.1, AC099811.5, ENSG00000267185, G6PC1, DHX8, ETV4, AC015936.2,
LOC124904151, HOXB3, HOXB4, MIR10A, ATP5MC1, H1-9P, LUC7L3, AC007485.1, HLF, ENSG00000263096, TRIM25, AC015912.3, VEZF1, MTMR4, MIR301A, PRR11, SKA2, ENSG00000278863, MIR21, LOC100996660, AC025048.7, SCARNA20, RPL23AP74, BCAS3-AS1, AC005884.2,
MARCHF10, MARCHF10-DT, SNORD104, SNHG25, SNORA50C, ENSG00000281311, AXIN2, APOH, PRKAR1A, ABCA8, ABCA6, ABCA10, ENSG00000267203, ENSG00000267170, ENSG00000288605, ENSG00000234721, CD300A, NHERF1, OTOP3, TRIM80P, JPT1, MIR4738, FBF1, SRP68, ENSG00000267376,
RNU4-47P, TK1, AFMID, ENSG00000267676, SIRT7, NARF, NARF-AS2, FN3KRP, ENSG00000263063, THOC1, ENSG00000263884, AP005057.1, AP005262.2, LINC01895, IGLJCOR18, ENSG00000262001, MIR4317, ENSG00000264714, LDLRAD4, GREB1L, AC106037.3, AC103987.2, RPS4XP18, RBBP8-AS1, AC090772.1,
AC110603.1, CDH2, ENSG00000279734, ENSG00000289619, AC009831.3, GAREM1, LOC112268208, ASXL3, ENSG00000267642, ZNF397, ZNF24, AC090229.1, TPGS2, KIAA1328, AC087683.2, ENSG00000280365, SLC14A1, PSTPIP2, KATNAL2, IER3IP1, ENSG00000267228, ZBTB7C, CTIF, MIR4743, ACAA2,
ENSG00000267322, C18orf54, DYNAPP2, TCF4, ENSG00000267402, ENSG00000267325, LINC01416, AC009271.1, AC006305.1, ATP8B1, NEDD4L, MIR3591, MIR122, ALPK2, LINC03110, RELCH, BCL2, ENSG00000264444, AC026585.1, CD226, SOCS6, LINC01909, RPS2P6, ENSG00000287295, LINC01893,
CCND3P2, MBP, NFATC1, MED16, RNU6-9, NFIC, EEF2, CREB3L3, YJU2, ENSG00000280247, CHAF1A, PLIN4, PLIN5, SAFB2, SAFB, RPL36, HSD11B1L, MICOS13, FUT6, CLPP, AC011491.3, TNFSF14, ZNF699, OLFM2, KEAP1,
TMED1, C19orf38, ANGPTL8, PLPPR2, ZNF491, MISP3, TPM4, ANO8, GTPBP3, MVB12A, AC010319.3, ENSG00000273654, MAST3, KXD1, TMEM161A, ENSG00000269837, AC005381.1, PLEKHF1, ENSG00000266910, ENSG00000267692, AC020912.1, LINC02841, PDCD5, SLC7A9, RN7SL150P,
ZNF302, ENSG00000279329, HAMP, ZBTB32, ZNF790, ZNF585B, ZNF793, ZNF793-AS1, ZFP30, AC011479.4, AC104534.1, ENSG00000288919, ZNF780A, AC005614.1, ENSG00000269749, BLVRB, SPTBN4, RAB4B, ENSG00000171570, AC011462.3, APOC2, PPP1R37, ENSG00000267348, QPCTL, FBXO46,
SIX5, ENSG00000267395, PPP5C, AC026803.2, BCL2L12, IRF3, FUZ, ENSG00000142539, ZNF350, RNU6-982P, SEPTIN7P8, AC010327.5, AC010327.7, ZNF579, ZSCAN5A, ZSCAN5A-AS1, ENSG00000288899, A1BG, AC108025.1, ENSG00000230515, ENSG00000236790, ID2-AS1, ID2, KIDINS220, ODC1,
SNORA80B, ENSG00000230952, GREB1, ENSG00000214657, KCNS3, AC098828.2, AC023137.1, AC018742.1, LOC100507562, AC012506.2, ENSG00000235497, ENSG00000217643, ENSG00000231655, AGBL5, ENSG00000229122, MEMO1, SPAST, RASGRP3, ENSG00000228262, STRN, EIF2AK2, ARL14EPP1, ENSG00000290100, CYP1B1-AS1, CYP1B1,
ENSG00000232518, GEMIN6, MAP4K3-DT, TMEM178A, ENSG00000227028, ENSG00000236533, LINC01913, RNU4-63P, EML4, EML4-AS1, COX7A2L, AC010883.1, ENSG00000252804, ENSG00000219391, RHOQ, ATP6V1E2, MSH6, PPP1R21, ENSG00000272663, ENSG00000214602, NRXN1, ENSG00000115239, GPR75, ACYP2, ENSG00000289065,
AC092839.2, ENSG00000231334, RNU6-433P, RTN4, PRORSD1P, AC007100.1, PUS10, PEX13, DEMA1, RNU6-1145P, RN7SL211P, ENSG00000232046, AC023115.1, ETAA1, PPP3R1, PPP3R1-AS1, AC092431.1, PCBP1-AS1, AC016700.3, LINC01143, RAB11FIP5, AC010913.1, NAT8, ENSG00000204872, DUSP11,
INO80B, INO80B-WBP1, LOC102724497, EVA1A-AS, LOC124906195, MRPL19, SUCLA2P2, ENSG00000229385, RNU6-561P, AC106874.1, DNAH6, MAT2A, PARTICL, POLR1A, RNF103, RNU2-63P, LOC105374852, FOXI3, IGKJ5, IGKJ4, MRPS5, ZNF514, ZNF2, ENSG00000289685, ENSG00000204685,
TSGA10, RNF149, LINC01870, LINC01831, ACTR3-AS1, EPB41L5, ENSG00000235491, RNU7-182P, NIFKP9, IWS1, ENSG00000204399, GPR39, AC010974.1, AC010974.2, ACMSD, MAP3K19, HNMT, LINC01853, ORC4, MMADHC, MMADHC-DT, LINC01818, FMNL2, NR4A2, GPD2,
UPP2-IT1, CD302, AC009961.4, RBMS1, LINC01806, ENSG00000280105, GCA, KCNH7, FIGN, SCN2A, ABCB11, DHRS9, KLHL41, RNU6-182P, RAPGEF4, RAPGEF4-AS1, LINC01305, CIRSR, SCRN3, RNU6-1290P, IFT70B, OSBPL6, PRKRA, CWC22, UBE2E3,
LOC124907913, ITPRID2, NUP35, FAM171B, MYO1B, MYO1B-AS1, ENSG00000233766, LINC01821, SF3B1, MARS2, ENSG00000225421, FTCDNL1, CLK1, TMEM237, AC007279.2, ALS2, SUMO1, SNORD70B, CARF, WDR12, MIR2355, ENSG00000229647, CRYGA, H3P9, RPL6P6,
CPS1, CPS1-IT1, ENSG00000289002, AC068051.1, XRCC5, RNA5SP120, PNKD, MIR375, CFAP65-AS1, ENSG00000288902, MOGAT1, KCNE4, SLC19A3, RNA5SP121, CAB39, AC017104.6, RPL28P2, KCNJ13, UGT1A4, UGT1A1, SPP2, MLPH, ENSG00000219159, MTERF4, ENSG00000289253,
HDLBP, SEPTIN2, DEFB132, AL034548.1, RBCK1, TBC1D20, SNPH, SNORD86, SNORD57, SNORD56, MIR8062, TMX4, ENSG00000229766, PLCB4, AL050403.2, AL158042.1, AL109838.1, AIMP1P1, AL138808.1, SNRPB2, AL034428.1, BFSP1, RIN2, NAA20, ENSG00000280229,
LLPHP1, LOC105372558, ENSG00000279082, ENSG00000230492, AL049651.2, ENSG00000279447, AL049594.1, RNU6-1257P, ENSG00000279322, POFUT1, PLAGL2, ENSG00000286311, XPOTP1, CDC42P1, TRPC4AP, AL035420.1, NORAD, TGIF2, DLGAP4-AS1, SAMHD1, BLCAP, AL031651.1, SNHG17, SNORA71A, SNORA60,
SNORA71E, ADIG, ENSG00000289012, ZHX3, AL031667.3, Z98752.1, ENSG00000168746, ENSG00000226243, KCNS1, ENSG00000233352, UBE2C, ZNF334, LOC100131496, AL031666.3, SULF2, PREX1, CSE1L, CSE1L-DT, SALL4, TSHZ2, AL391097.2, PPIAP10, ENSG00000287886, AL133335.2, DOK5,
AL109828.1, PCK1, AL354984.1, GNAS, PRELID3B, SLC2A4RG, RNU1-134P, AJ009632.2, SNORD74B, ENSG00000280432, C21orf91, AL157359.2, NCAM2, LINC01687, AP000477.2, RNA5SP489, RPL10P1, LINC00189, CLDN8, TIAM1, LOC124900469, IFNAR2, IFNAR2-IL10RB, RCAN1, ENSG00000288711,
RNU6-992P, ENSG00000279365, PIGP, AP001432.1, ETS2, MIR3197, TFF3, HSF2BP, RRP1B, MTND5P1, ADARB1, S100B, PEX26, AC016027.1, ENSG00000288683, ENSG00000287146, LOC107985532, ENSG00000289564, PPM1F, ENSG00000224086, ENSG00000275361, IGLV7-46, RSPH14, RAB36, ENSG00000224277,
ENSG00000237601, TPST2, MIR548J, AL049536.1, CHEK2, C22orf31, RNU6-810P, HORMAD2, HORMAD2-AS1, AC004832.5, PES1, SMTN, EIF4ENIF1, DEPDC5, ENSG00000285404, YWHAH-AS1, RTCB, FBXO7, Z82173.1, HMOX1, Z95114.4, APOL3, ENSG00000229088, TMPRSS6, LOC100506271,
GCAT, DMC1, GTPBP1, MIR1281, RANGAP1, TOB2, ENSG00000289841, ACO2, CCDC134, SREBF2, CYB5R3, ENSG00000224856, LINC00207, PHF21B, ATXN10, PPARA, CDPF1, ENSG00000289858, TRMU, DNAJC19P4, ENSG00000144455, LOC124906209, MIR4790, ENSG00000229642, IL17RE,
TSEN2, MKRN2, IQSEC1, SH3BP5, AC090945.1, MIR563, RBISP6, ENSG00000228956, RNU4-85P, SGO1, ENSG00000231304, RPL15, NKIRAS1, ENSG00000213871, NGLY1, LRRC3B, ENSG00000225386, LINC01985, TGFBR2, CMTM8, AC097639.1, SMIM11P2, CMTM6, MLH1, EPM2AIP1,
PLCD1, MYD88, MYRIP, RPL14, CTNNB1, RPL36P20, ENSG00000236459, ENSG00000224094, LARS2, ENSG00000288718, LRRC2, ALS2CL, TMIE, CCDC12, VPS26BP1, RPS27P30, CDC25A, PLXNB1, ENSG00000228350, AC097637.3, TWF2-DT, TWF2, BAP1, GNL3, PBRM1,
CHDH, IL17RB, PDHB, RPL14P2, SYNPR, LINC00994, PRICKLE2, ADAMTS9-AS1, ENSG00000240265, MITF, AC097634.2, EBLN2, ENSG00000244461, AC117461.1, MIR3923, ROBO1, ENSG00000243694, GBE1, RNU6-1129P, LINC00879, RNU6-1094P, LOC105373999, ST3GAL6, ENSG00000239445, LINC00973,
ADGRG7, ENSG00000289629, CEP97, NFKBIZ, ENSG00000241754, LINC00635, CIP2A, DZIP3, GUCA1C, C3orf85, PHLDB2, RFKP2, ENSG00000244144, ENSG00000283669, GTPBP8, AC074044.1, MIR8076, GRAMD1C, LOC124909412, NR1I2, ENSG00000282950, STXBP5L, AC072026.2, IQCB1, KPNA1,
LOC107984000, HSPBAP1, MIR5002, KALRN, HEG1, ENSG00000229048, METTL5P2, HMCES, AC137695.3, LOC100420298, ENSG00000289118, HMGN1P9, ANAPC13, CEP63, ENSG00000288700, PPP2R3A, RNU6-789P, CEP70, MRPS22, RPL31P21, RNU6-425P, ENSG00000241592, PAQR9, PAQR9-AS1, CPB1,
COMMD2, RNF13, P2RY12, IGSF10, LOC102724289, KCNAB1-AS2, SSR3, TIPARP, LINC00886, ENSG00000230457, LINC02029, CCNL1, RN7SKP46, ENSG00000242536, MFSD1, AC080013.5, SCHIP1, SRP14P5, AC131211.1, GPR160, RNU4-38P, AC073288.1, RPL22L1, RPS27AP8, RN7SKP40,
NAALADL2-AS3, AC007953.1, RNA5SP148, ENSG00000237978, ENSG00000289574, ACTL6A, AC092939.1, PEX5L, SOX2-OT, ENSG00000276074, LOC105374243, ENSG00000238837, ATP11B, ENSG00000240063, PSMD2, MAP3K13, ENSG00000233565, BCL6, ENSG00000289331, AC108681.1, IL1RAP, ENSG00000223117, RN7SL215P, ENSG00000225742, LINC02048,
ATP13A3, RNU2-11P, PCYT1A, DRC9, RPL35A, ENSG00000215367, ENSG00000249006, ENSG00000274693, LINC01587, TADA2B, CFAP184, ZBED11, ENSG00000288606, AC106894.1, NCAPG, ENSG00000279918, KCNIP4, ENSG00000250243, RNU6-420P, GBA3, DHX15, ATP5MGP3, SOD3, ENSG00000248340, LOC124900885,
ENSG00000288940, AC104071.1, DTHD1, MIR4801, KLF3, TLR10, TLR1, WDR19, ENSG00000249207, UGDH, UBE2K, RHOH, RNA5SP160, ENSG00000289761, LIMCH1, COMMD8, LOC107986277, ENSG00000242262, CORIN, RNU6-838P, SLAIN2, LINC02480, ENSG00000248375, AC104066.4, LNX1-AS2,
AC110792.2, TMEM165, SRD5A3-AS1, CEP135, AC068620.2, ENSG00000290817, PAICS, PPAT, SRP72, ENSG00000289393, REST, AC069307.1, LOC100419046, LOC100422188, ENSG00000249472, UGT2A2, SULT1E1, CSN1S2AP, FDCSP, CSN3, OPRPN, GRSF1, GC, CXCL1, CXCL3,
CXCL2, ENSG00000289241, CDKL2, CXCL9, RNU6-1000P, CCDC158, CXCL13, ENSG00000248117, RPL7AP26, SEC31A, HELQ, MRPS18C, ENSG00000250546, ENSG00000248725, MAPK10, RNU6-818P, LOC105377329, SNCA, SNCA-AS1, RNA5SP164, HPGDS, PDLIM5, AC034154.1, STPG2, ENSG00000260641,
EIF4E, AC019131.1, RNU7-149P, AC019131.2, ADH1B, ADH1C, DDIT4L, DDIT4L-AS1, RNU6-462P, NFKB1, AF213884.3, UBE2D3, SLC9B1, PAPSS1, SGMS2, CFI, ENSG00000285330, EGF, RNU6-205P, PITX2, ENSG00000250229, ENSG00000288921, SEC24D, MYOZ2, RNU6-948P,
LINC01091, HSPA4L, JADE1, SCLT1, C4orf33, ENSG00000280059, AC096711.1, LOC124900883, LINC00613, ENSG00000251492, SLC7A11, RAB33B, RAB33B-AS1, ENSG00000145391, AC112236.2, SMAD1, ENSG00000151611, MIR7849, AC092435.1, EDNRA, ENSG00000280219, ARHGAP10, NR3C2, ENSG00000225176, SH3D19,
FHIP1A, FBXW7, MIR3140, AC106865.2, PLRG1, ENSG00000249924, AC096736.1, ETFDH, C4orf46, PPID, RAPGEF2, LOC133332, RPL35AP12, RNU6-668P, APELA, KLHL2, TMEM192, SCGB1D5P, RNY4P17, MIR6082, LINC02174, LINC02269, ENSG00000289392, AGA-DT, AC020551.1,
ENSG00000249096, ACSL1, MIR4455, LINC02436, KLKB1, ENSG00000249539, CFAP90, MIR4458, AC027335.1, DNAH5, OTULIN, OTULIN-DT, UQCRBP3, MYO10, LINC02223, CDH18, ENSG00000245662, AC026433.1, RPL19P11, GOLPH3, LOC124900957, PRLR, CPLANE1, CPLANE1-AS1, ENSG00000248216,
C9, DAB2, AC114977.2, PTGER4, LOC124900202, SNORD72, OXCT1, CCDC152, AC008945.1, AC008945.2, MRPS30, MRPS30-DT, ENSG00000270830, AC022433.1, ENSG00000288539, RN7SL801P, ENSG00000280159, CSPG4BP, ESM1, IL31RA, ANKRD55, GAPT, PDE4D, PART1, ENSG00000275634,
DEPDC1B, ENSG00000287434, KIF2A, ENSG00000288643, AC010359.3, SREK1, AC025442.1, AC093523.1, ANKRA2, UTP15, ARHGEF28, LINC01331, HMGCR, AC008897.2, HOMER1, SSBP2, ATG10, ENSG00000251495, ENSG00000248192, RPS23, AC026782.2, AC117522.2, ENSG00000289462, ENSG00000245526, MEF2C-AS1,
AC099554.1, ADGRV1, ENSG00000249514, RNU4-90P, AC026780.1, CCT7P2, ENSG00000251361, NR2F1-AS1, ENSG00000251348, GGCTP1, CAST, RNU1-73P, RGMB, RGMB-AS1, ENSG00000248236, ENSG00000248928, AC010406.1, AC024587.2, USP7P1, FER, PJA2, WDR36, AC008572.1, STARD4-AS1, YTHDC2,
CCDC112, ENSG00000248295, LINC02215, ENSG00000250678, MIR5706, PRR16, ZNF474, ENSG00000247311, ZNF474-AS1, SNCAIP-AS3, SNX2, SNX24, ZNF608, LINC02039, SPMIP10, MEGF10-DT, CTXN3, SLC12A2, LYRM7, SHROOM1, AFF4, LECT2, TRPC7, AC109439.2, ENSG00000280987,
SNORA74D, PFDN1, ANKHD1, ANKHD1-DT, ANKHD1-EIF4EBP3, LOC124901194, CD14, VTRNA1-1, ENSG00000292256, PCDHAC2, AC010223.1, PCDHB3, TAF7, ENSG00000288095, PCDHGA10, DIAPH1-AS1, NDFIP1, YIPF5, KCTD16, JAKMIP2, FBXO38, ENSG00000247199, RN7SKP145, TCOF1, RPS14,
RN7SKP232, ENSG00000249738, MIR146A, ATP10B, ENSG00000118990, ENSG00000254186, HMMR, NUDCD2, ENSG00000224012, AC008662.1, LOC102546299, MIR378E, ENSG00000253348, LOC124900201, LOC105377730, ENSG00000270243, LINC01485, LINC01411, ENSG00000270839, F12, ZNF354A, DUSP22, ENSG00000287265, AL512308.1, MYLK4,
FAM50B, RPS25P7, CAGE1, LOC105374910, GCNT2, PAK1IP1, C6orf52, SMIM13, AL445430.2, AL008729.2, ENSG00000285639, RNU6-645P, AL137003.2, FAM8A1, SOX4, H3C1, H2BC6, H4C4, H2AC7, H2BC7, ENSG00000282988, H2BC8, LINC00240, GUSBP2, VN1R11P,
H2BC16P, H2AC16, H4C13, H3C11, ZSCAN16, PGBD1, GRM4, RPS10P13, RNU1-88P, MDGA1, DAAM2, ENSG00000213461, BYSL, MED20, ENSG00000288721, GUCA1A, ENSG00000231113, SRF, VEGFA, AL136131.3, SCIRT, SLC29A1, AARS2, CLIC5, ADGRF1,
AL359458.1, GSTA4, RN7SK, AL512347.1, GCLC, KILH, LINC01564, DST, KIAA1586, ENSG00000218617, EEF1B2P5, AL135905.1, LOC128125822, PHF3, COL19A1, LMBRD1, FAM135A, SDHAF4, RIMS1, MTO1, RN7SL827P, EEF1A1, COX7A2, ENSG00000231762, ENSG00000279659,
AL132875.3, BCKDHB, ENSG00000287294, KRT18P64, AKIRIN2, CNR1, ENSG00000287789, ENSG00000224944, RN7SL797P, AL080316.1, LIN28B, POPDC1, PREP, ENSG00000286084, RNU6-117P, SNX3, ENSG00000286562, AFG1L, RNY3P11, DDO, LOC105377940, RPF2, REV3L, TRAF3IP2-AS1, LOC124901385,
GOPC, GJA1, HSF2, ENSG00000275339, LINC02523, NCOA7, VIM2P, RNA5SP217, SMLR1, AKAP7, LINC01013, ENSG00000280155, ENSG00000213117, ALDH8A1, AL023693.1, AHI1, LINC02524, PDE7B, PDE7B-AS1, MAP3K5, AL591468.2, LOC102723690, RN7SKP106, RPS3AP23, ENSG00000270983,
LOC153910, ENSG00000232618, AIG1, RNA5SP222, LATS1, LOC645967, ENSG00000216621, ULBP3, ESR1, IPCEF1, RPS4XP8, U8, TFB1M, LPAL2, AGPAT4, ENSG00000280057, ENSG00000235008, RPS6KA2, MIR3939, LINC02538, ENSG00000279810, PSMB1, TBP, ELFN1, AC004895.1,
USP42, KDELR2, DAGLB, ZNF12, HSPA8P8, PHF14, TMEM106B, LOC100419641, LINC02587, CRPPA, LINC02889, SNX13, ENSG00000279048, MIR1302-6, ENSG00000223838, RN7SL542P, RAPGEF5, IL6, ENSG00000234513, GSDME, ENSG00000239622, ENSG00000288962, HOTAIRM1, ENSG00000274396, ENSG00000274864,
ENSG00000276771, ENSG00000277694, HOXA3, HOXA10, HOXA10-HOXA9, ENSG00000243766, ENSG00000277469, ENSG00000278708, AC004549.1, JAZF1, ENSG00000234336, CREB5, MINDY4, LSM5, RP9P, AC009262.1, RN7SL132P, AC007349.1, ELMO1-AS1, YAE1-DT, YAE1, ENSG00000237251, HECW1, AC005537.1, RNU6-575P,
COA1, GCK, AC073325.1, ENSG00000290107, LINC03209, IKZF1, DDC, GRB10, ENSG00000288798, AC006478.1, RNF138P2, EGFR, LANCL2, PHKG1, ZNF680, VKORC1L1, CT66, BUD23, DNAJC30, EIF4H, RFC2, HIP1, SNORA14A, RNU6-530P, GNAT3,
CD36, CACNA2D1, RPL7P30, AC005009.1, ENSG00000233073, ELAPOR2, ABCB1, AC002069.2, STEAP2, STEAP2-AS1, CLDN12, ENSG00000273299, PEX1, RBM48, SAMD9, SGCE, PEG10, PON1, PON3, ENSG00000290101, SLC25A13, BAIAP2L1, CYP3A5, CYP3A4, LOC100128334,
TFR2, TRIP6, MIR6875, CUX1, MIR4285, PMPCB, ENSG00000228393, SRPK2, ENSG00000242154, AC004917.1, ENSG00000243193, AC073326.2, LRRN3, MDFIC, ING3, CPED1, WNT16, AASS, ENSG00000234418, FEZF1, FEZF1-AS1, AC073311.1, ENSG00000186676, MIR129-1, RNA5SP242,
RNA5SP243, KCP, AHCYL2, MKLN1, LINC-PINT, AC008264.2, MIR6133, ZC3HAV1, IFT56, LUC7L2, FMC1, FMC1-LUC7L2, TMEM139, EPHA1, EPHA1-AS1, AC006974.1, RNY3, PDIA4, TMEM176B, ENSG00000241456, XRCC2, ACTR3B, ENSG00000289146, ENSG00000278998, CNPY1,
SHH, UBE3C, ESYT2, DYNC2I1, AC004908.3, AC115485.1, AGPAT5, ENSG00000249898, LINC02950, CLDN23, GATA4, FDFT1, AC069185.1, AC022039.1, MRPL49P2, MTMR7, SLC7A2-IT1, MTUS1, FGL1, ENSG00000254054, PSD3, LOC124900256, ENSG00000279919, TNFRSF10A, TNFRSF10A-DT,
AC100861.2, CHMP7, KCTD9, EBF2, CLU, MIR6843, EXTL3, HMBOX1, ENSG00000248159, UBXN8, TTI2, SNORD13, UNC5D, TCIM, ENSG00000289853, AP3M2, AC103724.3, CHRNB3, THAP1, ENSG00000286837, SPIDR, ATP6V1H, TCEA1, ENSG00000253821, LINC01602,
ENSG00000288041, CYP7A1, LOC105375861, ASPH, AC091173.1, TTPA, AC011978.2, AC018953.1, AC018953.2, ENSG00000253493, MTFR1, PDE7A, DNAJC5B, AC084082.1, PREX2, C8orf34, MSC-AS1, ENSG00000250979, KCNB2, LOC101926908, STAU2-AS1, GDAP1, AC103952.1, CRISPLD1, ENSG00000270866,
LINC01109, ZFHX4-AS1, ENSG00000276673, PKIA, STMN2, LOC101927040, LOC124901966, RPS5P5, RNU2-71P, LOC105375924, ENSG00000240427, ENSG00000251521, ENSG00000231942, LINC02849, WWP1, ENSG00000253553, NBN, SLC26A7, LINC02906, RBM12B, RBM12B-DT, RBM12B-AS1, FSBP, SDC2, COX6C,
AC105328.1, LOC124901990, ENSG00000253666, AP000424.2, PABPC1, YWHAZ, AP001330.4, LINC02844, ENSG00000271612, ATP6V1C1, AP003550.1, AC025370.1, AC012213.4, LRP12, RPL17P32, EIF3H, SLC30A8, ENSG00000239917, EXT1, LOC124900266, DEPTOR, ENSG00000245330, HAS2-AS1, LINC02855, ENSG00000253819,
AC100872.2, RNU6-628P, ZHX1-C8orf76, ATAD2, NTAQ1, KLHL38, LOC101927588, ENSG00000253227, MTSS1, SQLE, SQLE-DT, RN7SL329P, AC024681.2, POU5F1B, MYC, CASC11, RN7SKP226, ENSG00000254255, AC234917.1, PLEC, ZNF252P-AS1, ZNF252P, LOC124902108, KANK1-AS1, AL358053.1,
SMARCA2, PLPP6, SPATA6L, RCL1, INCR1, BRD10, MIR4665, AL161449.2, TTC39B, CCDC171, NDUFA5P3, IFNA20P, CDKN2B, TEK, RNA5SP280, MOB3B, ENSG00000285103, AL353746.1, MIR873, AL162388.2, RIGI, NOL6, ENSG00000226801, VCP, AL133410.2,
CLTA, GNE, LOC105376030, GRHPR, POLR1E, AL513165.1, PABIR1, FXN, ENSG00000285130, ENSG00000289159, TRPM3, RNA5SP285, NMRK1, OSTF1, RNU6-1303P, PSAT1, RNU6-1035P, TLE1-DT, QNG1, HNRNPK, SPIN1, LOC124902204, NXNL2, S1PR3, SHC3,
LINC03062, RNU6-714P, FGD3, LOC101928014, PTPDC1, FBP1, AL807757.2, MIR6081, ERCC6L2-AS1, ERCC6L2, NR4A3, AL359710.1, STX17, ENSG00000255145, AL358937.1, RNF20, PGAP4, LINC01492, ENSG00000286536, ENSG00000289227, MIR8081, RAD23B, PTPN3, PALM2AKAP2-AS1, UGCG,
RN7SL430P, RPL32P22, HSDL2, RGS3, ENSG00000227482, AMBP, TNC, DELEC1, RNU6-1082P, PHF19, RAB14, PSMB7, ENSG00000232630, SLC25A25, NAIF1, LINC01503, C9orf78, CFAP77, VAV2, BRD3OS, RNU6ATAC, BX649601.1, NOTCH1, NALT1, MIR4674,
SNHG7, SNORA17A, ENSG00000281808, TUBB4B, ENTPD8, MT-TT, MT-TP, SNORA48B, PNPLA4, FAM9B, CLCN4, LINC01203, RAB9A, ENSG00000289449, MOSPD2, ASB11, PIR, ACE2, S100G, RBBP7, NHS, ENSG00000286724, KLHL15, DCAF8L2, GK,
DMD, ENSG00000275314, RNU6-202P, ENSG00000270280, MAOB, LINC01204, AC234772.2, ENSG00000231566, AL031584.3, RP2, JADE3, ENSG00000232009, ZNF41, ENSG00000196741, ELK1, UXT, UXT-AS1, FTSJ1, WAS, KCND1, WDR45, CCNB3, SHROOM4, AC233728.1, TSR2,
MAGED2, SPIN2B, AL022157.1, ZC4H2, GJB1, TAF1, OGT, NHSL2, PIN4, HDAC8, ENSG00000285547, ENSG00000231549, RN7SL648P, SLC16A2, RNU6-562P, ENSG00000229661, PGK1, ENSG00000224523, ENSG00000236365, HDX, CHM, ENSG00000270446, RPL7P55, ENSG00000271322, ARMCX5,
ARMCX5-GPRASP2, GPRASP3, MORF4L2, ENSG00000231154, SLC25A53, RNF128, TBC1D8B, DNAAF6, NUP62CL, TSC22D3, COL4A5, COL4A6, NXT2, DCX, AMOT, AGTR2, NKRF, ENSG00000289864, HSPA8P1, MIR3672, ENSG00000237331, RNU6-122P, STAG2, ENSG00000232412, OCRL,
ENSG00000228089, MBNL3, MOSPD1, RTL8A, SMIM10L2B, INTS6L, INTS6L-AS1, SLC9A6, ADGRG4, ENSG00000252719, MIR505, HAPSTR2, SLITRK4, L29074.1, ENSG00000260081, CCNQ, RPL18AP16, DNASE1L1, UBL4A, F8, CMC4, ENSG00000288258, ZFY, AC006157.1, KDM5D,
KDM5D-DT
